Ganglioside GD3 (d18:0/22:1(13Z))
Homo sapiens, Harmonizome dataset HMDB Metabolites of Enzymes

Link: http://www.hmdb.ca/metabolites/HMDB11864
Set type: metabolite
Association: protein-metabolite associations by manual literature curation
Measurement: association by literature curation

Genes (39):
B3GALT5, B3GNT5, CD1A, CD1B, CD1C, CD1D, CD1E, CPTP, GBA2, GBGT1, GLTP, GLTPD2, GM2A, GPAA1, LBP, NPC2, PIGA, PIGB, PIGC, PIGF, PIGG, PIGH, PIGK, PIGL, PIGM,
PIGN, PIGO, PIGP, PIGQ, PIGS, PIGT, PIGU, PIGV, PIGW, PIGX, PIGY, PIGZ, PLEKHA8, PLEKHA8P1
